# KMT2A (lysine methyltransferase 2A)

Organism: Homo sapiens
Source: ChEA3 tissue library, urinary
Content: genes co-expressed with the factor in samples of this tissue

Co-expressed genes (300):
HELZ EP300 MLLT10 ZNF407 TNRC6B KMT2C BPTF MYCBP2 SETD5 HIVEP1 UBR4 PRRC2C KMT2E NPAT KAT6A CHD2 QRSL1P3 SETD2 LATS1 ARID2 RAB11FIP1P1 ASH1L DMTF1 RAPGEF6 PIAS1
WDR7 EMSY ANKHD1 NANOGP5 KDM5A RP11-82O19.2 PRDM2 AKAP13 RP11-274B21.1 YLPM1 PCF11 RC3H1 ATXN7 PHF3 CDK12 ALMS1 APC KANSL1 USF3 GRK3 BRD7P4 PHF12 SYNRG DICER1 NIPBL
MGA NCOA6 JMJD1C RFX7 TET2 PARP8 NIP7P3 LYST BRD10 CNOT4 MRTFB REV3L AP004289.2 BIRC6 GPATCH2L NF1 SMG1 CBL ZNF292 RALGAPA1 GIT2 RALGAPA1P1 CREBBP CLEC2D POU2F1
RP11-393I2.2 MTCO1P11 CEP350 HUWE1 ARHGAP21 BRWD3 NIN RP11-484D2.3 KLF3P1 ANKRD17 RP11-271K11.5 DDX18P1 MARK3 FNBP4 UBN2 MBD5 PEAK1 ATG2B USP34 CNTRL GATAD2B MAK NHLRC2 AHI1 ZNF782
CAP2P1 CPLANE1 HOOK3 PHIP TCP11L2 ATF7IP ZNF460 GPATCH8 AC003989.4 UBR1 MARF1 RPS3P2 RPS12P27 SSH2 TOGARAM1 INO80D STK4 PCNX1 PCM1 SCAPER GJA1P1 PBRM1 AFF4 MTRNR2L8 FNIP1
GCNT7 MED13 TPM3P1 RP11-454F8.2 NCOR1 MED13L ZBTB40 ZNF207 SETX DENND4A ZCCHC2 SBNO1 LRRC37A2 FAM193A CTD-2010I16.1 DOP1A SIN3A MACF1 ESR2 RP11-147I3.1 ZEB2 BAZ2B ATAD2B TNPO1P1 CTC-287O8.1
SMCHD1 FRYL ATXN1 ERN1 RP11-526D8.11 ZNF106 SLF2 CHD6 PHF20L1 USP24 ZNF236 RP1-37M3.8 ZFYVE26 CTD-2370N5.3 TULP4 ERCC6L2 ZNF451 LRRC37B NCOA2 MCM9 NFAT5 RAD52 TRAF6 ZFC3H1 ASXL2
ARID1B RICTOR TMEM131 UBR2 HNRNPRP1 ALG13 DGKE AAK1 MTRNR2L6 RBM39 ERC1 MON2 NSD1 RORA ZNF507 KNOP1P2 SOS1 ANKRD44 KDM7A DST RP11-411G7.2 RP11-274J7.3 ARHGAP26 RPL36AP33 HIVEP2
SUMO4 RP11-793H13.12 RP11-792A8.3 PIAS2 ZBED6 GRAP2 IKZF3 LINS1 OGT DMXL2 TPP2 LRRC37A4P FOXP1 ETV6 ZZEF1 DOCK5 CHD9 RAD51B HERC1 CLOCK RESF1 RLIMP1 PLXNC1 CD96 OMG
CDCA4P1 SHPRH VPS13B NKTR DOCK10 BRAF CLASP2 SIK3 CRLF3 THADA TRAJ4 AC007790.4 INTS6L RP5-1163L11.2 HIGD1AP17 GPR18 ZNF800 AKAP11 RBM26 NHSL2 SCAF11 RP11-162G10.1 RELCH EIF4BP5 FBXO38
KRIT1 UBR5 RP11-71C5.2 REV1 RP11-616K22.1 TAF1 EDRF1 RP11-177N22.2 SIPA1L1 RGS17P1 USP15 ZNF652 CEP295 ZNF264 ELK4 RUNX1T1 USP37 MKLN1 ABI3BP MLH3 RP11-176H8.1 RNF111 PIK3CG LARP4B BNIP3P42
LRRC18 JAML PTCH1 TSHZ2 RP11-526K21.2 CEP83 LCP2 SUPT20H INTS6 RUFY2 SATB1 AFG2A TRIP11 SCAF8 RP11-263K4.1 PTPRC ZNF780B ARHGEF6 RP11-188C12.2 IKZF1 PIK3C3 ZBTB37 SLC24A1 CEP192 BICRAL
